# Activated NTRK2 signals through PLCG1

Organism: Homo sapiens
Source: miEAA, miRPathDB Reactome mature

microRNAs (3):
hsa-miR-204-5p hsa-miR-22-3p hsa-miR-200c-3p
